Peritoneal adhesions (postoperative) (postinfection)
Homo sapiens, Enrichr library PheWeb 2019

Set type: genes mapped to variants associated with a trait
Resource: http://pheweb.sph.umich.edu/

Genes (19):
- XKR4 (XK related 4)
- LINC01619 (long independently transcribed non-coding RNA 1619)
- CNTNAP5 (contactin associated protein family member 5)
- TBX20 (T-box transcription factor 20)
- ENSG00000258529
- MBL2 (mannose binding lectin 2)
- RASSF8 (Ras association domain family member 8)
- BOD1L1 (biorientation of chromosomes in cell division 1 like 1)
- CDKL1 (cyclin dependent kinase like 1)
- STAG2 (STAG2 cohesin complex component)
- NBEA (neurobeachin)
- CRYBA4 (crystallin beta A4)
- SOX11 (SRY-box transcription factor 11)
- SEL1L (SEL1L adaptor subunit of SYVN1 ubiquitin ligase)
- PAK5 (p21 (RAC1) activated kinase 5)
- ZEB2 (zinc finger E-box binding homeobox 2)
- SPOCK3 (SPARC (osteonectin), cwcv and kazal like domains proteoglycan 3)
- ALG9 (ALG9 alpha-1,2-mannosyltransferase)
- EPHA4 (EPH receptor A4)
